Organism: Homo sapiens
Source: Gene Ontology annotations
Aspect: biological process
Evidence codes: IDA direct assay; IEA electronic annotation; TAS traceable author statement

Genes annotated directly (6):
- SLC26A4 (solute carrier family 26 member 4): involved in, TAS PMID:10192399; IEA
- SLC25A30 (solute carrier family 25 member 30): involved in, IDA PMID:31356773
- SLC26A11 (solute carrier family 26 member 11): involved in, IEA
- CHGB (chromogranin B): involved in, IEA
- DCD (dermcidin): involved in, IDA PMID:23426625
- SLC25A14 (solute carrier family 25 member 14): involved in, IDA PMID:31356773

Further genes annotated to more specific terms (142):
- ABCC6 (ATP binding cassette subfamily C member 6)
- ABCG2 (ATP binding cassette subfamily G member 2 (JR blood group))
- ANKH
- ANO1 (anoctamin 1)
- ANO10 (anoctamin 10)
- ANO2 (anoctamin 2)
- ANO3 (anoctamin 3)
- ANO4 (anoctamin 4)
- ANO5 (anoctamin 5)
- ANO6 (anoctamin 6)
- ANO7 (anoctamin 7)
- ANO8 (anoctamin 8)
- ANO9 (anoctamin 9)
- APOL1 (apolipoprotein L1)
- AQP6 (aquaporin 6)
- BEST1 (bestrophin 1)
- BEST2 (bestrophin 2)
- BEST3 (bestrophin 3)
- BEST4 (bestrophin 4)
- BSND (barttin CLCNK type accessory subunit beta)
- CASR (calcium sensing receptor)
- CFTR (CF transmembrane conductance regulator)
- CLCA1 (chloride channel accessory 1)
- CLCA2 (chloride channel accessory 2)
- CLCA4 (chloride channel accessory 4)
- CLCC1 (chloride channel CLIC like 1)
- CLCN1 (chloride voltage-gated channel 1)
- CLCN2 (chloride voltage-gated channel 2)
- CLCN3 (Cl-/H+ antiporter 3)
- CLCN4 (Cl-/H+ antiporter 4)
- CLCN5 (Cl-/H+ antiporter 5)
- CLCN6 (Cl-/H+ antiporter 6)
- CLCN7 (Cl-/H+ antiporter 7)
- CLCNKA (chloride voltage-gated channel Ka)
- CLCNKB (chloride voltage-gated channel Kb)
- CLIC1 (CLIC family member 1)
- CLIC2 (CLIC family member 2)
- CLIC3 (CLIC family member 3)
- CLIC4 (CLIC family member 4)
- CLIC5 (CLIC family member 5)
- CLIC6 (CLIC family member 6)
- CLNS1A (chloride nucleotide-sensitive channel 1A)
- ENPP1 (ectonucleotide pyrophosphatase/phosphodiesterase 1)
- FXYD3 (FXYD domain containing ion transport regulator 3)
- GABRA1 (gamma-aminobutyric acid type A receptor subunit alpha1)
- GABRA2 (gamma-aminobutyric acid type A receptor subunit alpha2)
- GABRA3 (gamma-aminobutyric acid type A receptor subunit alpha3)
- GABRA4 (gamma-aminobutyric acid type A receptor subunit alpha4)
- GABRA5 (gamma-aminobutyric acid type A receptor subunit alpha5)
- GABRA6 (gamma-aminobutyric acid type A receptor subunit alpha6)
- GABRB1 (gamma-aminobutyric acid type A receptor subunit beta1)
- GABRB2 (gamma-aminobutyric acid type A receptor subunit beta2)
- GABRB3 (gamma-aminobutyric acid type A receptor subunit beta3)
- GABRD (gamma-aminobutyric acid type A receptor subunit delta)
- GABRE (gamma-aminobutyric acid type A receptor subunit epsilon)
- GABRG1 (gamma-aminobutyric acid type A receptor subunit gamma1)
- GABRG2 (gamma-aminobutyric acid type A receptor subunit gamma2)
- GABRG3 (gamma-aminobutyric acid type A receptor subunit gamma3)
- GABRP (gamma-aminobutyric acid type A receptor subunit pi)
- GABRQ (gamma-aminobutyric acid type A receptor subunit theta)
- GABRR1 (gamma-aminobutyric acid type A receptor subunit rho1)
- GABRR2 (gamma-aminobutyric acid type A receptor subunit rho2)
- GABRR3 (gamma-aminobutyric acid type A receptor subunit rho3)
- GLRA1 (glycine receptor alpha 1)
- GLRA2 (glycine receptor alpha 2)
- GLRA3 (glycine receptor alpha 3)
- GLRB (glycine receptor beta)
- KCNK1 (potassium two pore domain channel subfamily K member 1)
- KCNK2 (potassium two pore domain channel subfamily K member 2)
- KCNQ1 (potassium voltage-gated channel subfamily Q member 1)
- LRRC8A (leucine rich repeat containing 8 VRAC subunit A)
- MFSD8 (major facilitator superfamily domain containing 8)
- OCA2 (OCA2 melanosomal transmembrane protein)
- OSTM1 (osteoclastogenesis associated transmembrane protein 1)
- P2RX5 (purinergic receptor P2X 5)
- P2RY4 (pyrimidinergic receptor P2Y4)
- PACC1 (proton activated chloride channel 1)
- RACGAP1 (Rac GTPase activating protein 1)
- SLC11A1 (solute carrier family 11 member 1)
- SLC12A1 (solute carrier family 12 member 1)
- SLC12A2 (solute carrier family 12 member 2)
- SLC12A3 (solute carrier family 12 member 3)
- SLC12A4 (solute carrier family 12 member 4)
- SLC12A5 (solute carrier family 12 member 5)
- SLC12A6 (solute carrier family 12 member 6)
- SLC12A7 (solute carrier family 12 member 7)
- SLC12A8 (solute carrier family 12 member 8)
- SLC12A9 (solute carrier family 12 member 9)
- SLC13A1 (solute carrier family 13 member 1)
- SLC13A4 (solute carrier family 13 member 4)
- SLC17A1 (solute carrier family 17 member 1)
- SLC17A3 (solute carrier family 17 member 3)
- SLC17A4 (solute carrier family 17 member 4)
- SLC17A6 (solute carrier family 17 member 6)
- SLC17A7 (solute carrier family 17 member 7)
- SLC17A8 (solute carrier family 17 member 8)
- SLC1A1 (solute carrier family 1 member 1)
- SLC1A3 (solute carrier family 1 member 3)
- SLC1A4 (solute carrier family 1 member 4)
- SLC1A7 (solute carrier family 1 member 7)
- SLC20A1 (solute carrier family 20 member 1)
- SLC20A2 (solute carrier family 20 member 2)
- SLC25A10 (solute carrier family 25 member 10)
- SLC25A27 (solute carrier family 25 member 27)
- SLC25A3 (solute carrier family 25 member 3)
- SLC26A1 (solute carrier family 26 member 1)
- SLC26A10P (solute carrier family 26 member 10, pseudogene)
- SLC26A2 (solute carrier family 26 member 2)
- SLC26A3 (solute carrier family 26 member 3)
- SLC26A5 (solute carrier family 26 member 5)
- SLC26A6 (solute carrier family 26 member 6)
- SLC26A7 (solute carrier family 26 member 7)
- SLC26A8 (solute carrier family 26 member 8)
- SLC26A9 (solute carrier family 26 member 9)
- SLC34A1 (solute carrier family 34 member 1)
- SLC34A2 (solute carrier family 34 member 2)
- SLC34A3 (solute carrier family 34 member 3)
- SLC37A1 (solute carrier family 37 member 1)
- SLC37A2 (solute carrier family 37 member 2)
- SLC37A4 (solute carrier family 37 member 4)
- SLC4A1 (solute carrier family 4 member 1 (Diego blood group))
- SLC4A10 (solute carrier family 4 member 10)
- SLC4A11 (solute carrier family 4 member 11)
- SLC4A2 (solute carrier family 4 member 2)
- SLC4A3 (solute carrier family 4 member 3)
- SLC4A8 (solute carrier family 4 member 8)
- SLC4A9 (solute carrier family 4 member 9)
- SLC5A5 (solute carrier family 5 member 5)
- SLC5A6 (solute carrier family 5 member 6)
- SLC5A8 (solute carrier family 5 member 8)
- SLC61A1 (solute carrier family 61 member 1)
- SLC6A1 (solute carrier family 6 member 1)
- SLC6A14 (solute carrier family 6 member 14)
- SLC6A2 (solute carrier family 6 member 2)
- TMC4 (transmembrane channel like 4)
- TSPO (translocator protein)
- TTYH1 (tweety family member 1)
- TTYH2 (tweety family member 2)
- TTYH3 (tweety family member 3)
- UCP2 (uncoupling protein 2)
- VDR (vitamin D receptor)
- XPR1 (xenotropic and polytropic retrovirus receptor 1)

GO term: inorganic anion transport
The directed movement of inorganic anions into, out of or within a cell, or between cells, by means of some agent such as a transporter or pore. Inorganic anions are atoms or small molecules with a negative charge which do not contain carbon in covalent linkage.
Identifier: GO:0015698
Parent terms: is a transport
Child terms with annotated genes: sulfite transmembrane transport (1); phosphate ion transport (19); chloride transport (118); molybdate ion transport (1); iodide transport (8); nitrite transport (1); thiosulfate transport (1); inorganic diphosphate transport (3); borate transport (1); inorganic anion import across plasma membrane (2); nitrate import (3); sulfate transmembrane transport (16); fluoride transmembrane transport (1)
